Relations of Homo sapiens ATP2A3 in curated interaction databases, through Pathway Commons

ATP2A3 interacts with ABCA2 (BioGRID) [PMID 33961781]; ABCD1 (BioGRID) [PMID 33961781]; ABCD3 (BioGRID) [PMID 33961781]; ABHD12 (BioGRID) [PMID 33961781]; ACSL3 (BioGRID) [PMID 33961781]; ACSL4 (BioGRID) [PMID 33961781]; ACVR1C (BioGRID) [PMID 33961781]; ACVR2B (BioGRID) [PMID 33961781]; ALG8 (BioGRID) [PMID 33961781]; ANKLE2 (BioGRID) [PMID 33961781]; AQP3 (BioGRID) [PMID 33961781]; AREL1 (BioGRID) [PMID 33961781]; ARL6IP5 (BioGRID) [PMID 33961781]; ARMCX3 (BioGRID) [PMID 33961781]; ASIC4 (IntAct/BioGRID) [PMID 28514442, 33961781]; ATF2 (IntAct/BioGRID) [PMID 22304920]; ATP2A1 (BioGRID) [PMID 33961781]; ATP2A2 (BioGRID) [PMID 33961781]; B3GALT6 (BioGRID) [PMID 33961781]; BCL2 (BioGRID) [PMID 9788433]; BCL2L11 (IntAct/BioGRID) [PMID 26186194, 28514442, 33961781]; BMI1 (BioGRID) [PMID 24457600]; BRF2 (IntAct) [PMID 17353931]; BTN2A1 (IntAct/BioGRID) [PMID 26186194, 28514442, 33961781]; BTNL3 (IntAct/BioGRID) [PMID 28514442].
ATP2A3 interacts with BTNL9 (BioGRID) [PMID 33961781]; C17orf78 (BioGRID) [PMID 33961781]; C3orf52 (BioGRID) [PMID 33961781]; C5AR1 (BioGRID) [PMID 33961781]; C5orf24 (BioGRID) [PMID 33961781]; CA14 (BioGRID) [PMID 33961781]; CACNG4 (BioGRID) [PMID 33961781]; CCR6 (BioGRID) [PMID 33961781]; CD27 (BioGRID) [PMID 33961781]; CD274 (BioGRID) [PMID 33961781]; CD40 (BioGRID) [PMID 33961781]; CDK2 (BioGRID) [PMID 21319273]; CERS6 (BioGRID) [PMID 33961781]; CFTR (IntAct/BioGRID) [PMID 17110338, 26618866]; CGRRF1 (IntAct/BioGRID) [PMID 26186194, 28514442, 33961781]; CHSY1 (BioGRID) [PMID 33961781]; CISD1 (BioGRID) [PMID 33961781]; CLEC2D (BioGRID) [PMID 33961781]; CLPTM1L (BioGRID) [PMID 33961781]; CLRN2 (BioGRID) [PMID 33961781]; CNGA3 (IntAct/BioGRID) [PMID 28514442, 33961781]; COX15 (BioGRID) [PMID 33961781]; CST7 (IntAct/BioGRID) [PMID 28514442, 33961781]; CUX1 (BioGRID) [PMID 33961781]; CYB5R1 (BioGRID) [PMID 33961781].
ATP2A3 interacts with CYLD (BioGRID) [PMID 27591049]; CYP4F22 (BioGRID) [PMID 33961781]; DHCR24 (BioGRID) [PMID 33961781]; DHRS7B (BioGRID) [PMID 33961781]; DPY19L1 (BioGRID) [PMID 33961781]; EIF3J (BioGRID) [PMID 33961781]; ELOVL1 (BioGRID) [PMID 33961781]; ENTPD4 (IntAct/BioGRID) [PMID 28514442, 33961781]; ENTPD6 (BioGRID) [PMID 33961781]; ERBB2 (IntAct) [PMID 24189400]; ERMP1 (BioGRID) [PMID 33961781]; ESRRB (BioGRID) [PMID 24189400]; EVA1C (IntAct/BioGRID) [PMID 26186194, 28514442, 33961781]; EXOG (BioGRID) [PMID 33961781]; EXT1 (BioGRID) [PMID 33961781]; EXTL2 (BioGRID) [PMID 33961781]; F2RL1 (BioGRID) [PMID 33961781]; FAAH (BioGRID) [PMID 33961781]; FAM162A (BioGRID) [PMID 33961781]; FAM174A (BioGRID) [PMID 33961781]; FAM20B (BioGRID) [PMID 33961781]; FAR2 (BioGRID) [PMID 33961781]; FFAR1 (BioGRID) [PMID 33961781]; FNDC5 (IntAct/BioGRID) [PMID 28514442, 33961781]; FPR2 (BioGRID) [PMID 33961781].
ATP2A3 interacts with FZD7 (BioGRID) [PMID 33961781]; GABRA6 (IntAct/BioGRID) [PMID 28514442, 33961781]; GHITM (BioGRID) [PMID 33961781]; GLB1L2 (BioGRID) [PMID 33961781]; GLT8D1 (BioGRID) [PMID 33961781]; GLT8D2 (BioGRID) [PMID 33961781]; GMCL1 (BioGRID) [PMID 33961781]; GNAI3 (IntAct/BioGRID) [PMID 26186194, 28514442, 33961781]; GP5 (BioGRID) [PMID 33961781]; GPAT3 (BioGRID) [PMID 33961781]; GPAT4 (BioGRID) [PMID 33961781]; GPR107 (BioGRID) [PMID 33961781]; GPR17 (BioGRID) [PMID 33961781]; GPR173 (BioGRID) [PMID 33961781]; GPR180 (BioGRID) [PMID 33961781]; GPR182 (BioGRID) [PMID 33961781]; GPR35 (BioGRID) [PMID 33961781]; GPR45 (BioGRID) [PMID 33961781]; GPR89A (BioGRID) [PMID 33961781]; GPR89B (BioGRID) [PMID 33961781]; GPX8 (BioGRID) [PMID 33961781]; GRIN2A (BioGRID) [PMID 33961781]; HACD2 (BioGRID) [PMID 33961781]; HCFC2 (BioGRID) [PMID 33961781]; HDAC11 (IntAct/BioGRID) [PMID 23752268].
ATP2A3 interacts with HDAC2 (BioGRID) [PMID 30737378]; HFE (BioGRID) [PMID 33961781]; HLA-A (IntAct) [PMID 17353931]; HLA-DRB1 (BioGRID) [PMID 33961781]; HNRNPA2B1 (IntAct/BioGRID) [PMID 30021884]; HS2ST1 (BioGRID) [PMID 33961781]; HTR3E (IntAct/BioGRID) [PMID 26186194, 28514442, 33961781]; IL17RB (IntAct/BioGRID) [PMID 28514442, 33961781]; IL17RC (IntAct/BioGRID) [PMID 28514442, 33961781]; IL1R1 (IntAct/BioGRID) [PMID 28514442]; IL22RA1 (BioGRID) [PMID 33961781]; IQCF1 (BioGRID) [PMID 26186194, 33961781]; IRS1 (HPRD) [PMID 12524443]; KCNA5 (IntAct/BioGRID) [PMID 28514442, 33961781]; KCNF1 (BioGRID) [PMID 33961781]; KCNMB3 (BioGRID) [PMID 33961781]; KCNS3 (IntAct/BioGRID) [PMID 28514442, 33961781]; KDELR1 (BioGRID) [PMID 33961781]; KDELR2 (BioGRID) [PMID 33961781]; KDELR3 (BioGRID) [PMID 33961781]; LCTL (BioGRID) [PMID 33961781]; LEMD2 (BioGRID) [PMID 33961781]; LEMD3 (BioGRID) [PMID 33961781]; LPAR2 (BioGRID) [PMID 33961781]; LRCH1 (BioGRID) [PMID 33961781].
ATP2A3 interacts with LRRC8B (IntAct/BioGRID) [PMID 28514442, 33961781]; LRRCC1 (IntAct/BioGRID) [PMID 28514442, 33961781]; LRRTM1 (IntAct/BioGRID) [PMID 28514442, 33961781]; LZTR1 (BioGRID) [PMID 33961781]; MAN1A2 (BioGRID) [PMID 33961781]; MAOB (BioGRID) [PMID 33961781]; MARCHF4 (BioGRID) [PMID 33961781]; MBOAT7 (BioGRID) [PMID 33961781]; MCOLN3 (IntAct/BioGRID) [PMID 26186194, 28514442, 33961781]; MGST3 (BioGRID) [PMID 33961781]; MPDU1 (BioGRID) [PMID 33961781]; MPL (BioGRID) [PMID 33961781]; NCK1 (IntAct) [PMID 17474147]; NEK4 (IntAct/BioGRID) [PMID 25798074]; NOMO1 (BioGRID) [PMID 33961781]; NTSR1 (BioGRID) [PMID 33961781]; OSTC (BioGRID) [PMID 33961781]; OXA1L (BioGRID) [PMID 33961781]; P2RY2 (BioGRID) [PMID 33961781]; P2RY8 (BioGRID) [PMID 33961781]; PCDHA12 (IntAct/BioGRID) [PMID 28514442]; PCDHA3 (IntAct/BioGRID) [PMID 28514442, 33961781]; PCDHB11 (IntAct/BioGRID) [PMID 28514442, 33961781]; PCDHB16 (IntAct/BioGRID) [PMID 28514442]; PCDHB5 (IntAct/BioGRID) [PMID 28514442].
ATP2A3 interacts with PCDHGA5 (IntAct/BioGRID) [PMID 28514442]; PCDHGB2 (BioGRID) [PMID 33961781]; PCDHGB4 (IntAct/BioGRID) [PMID 28514442, 33961781]; PEX3 (BioGRID) [PMID 33961781]; PIEZO1 (BioGRID) [PMID 33961781]; PIGH (BioGRID) [PMID 33961781]; PIGO (IntAct/BioGRID) [PMID 28514442, 33961781]; PLEKHA4 (BioGRID) [PMID 31091453]; PMEL (IntAct/BioGRID) [PMID 28514442, 33961781]; POLD3 (BioGRID) [PMID 33961781]; POMGNT1 (BioGRID) [PMID 33961781]; PTCHD3 (BioGRID) [PMID 33961781]; PTK7 (BioGRID) [PMID 33961781]; PTPRK (BioGRID) [PMID 33961781]; PUS7 (BioGRID) [PMID 33961781]; RHOT1 (BioGRID) [PMID 33961781]; RMDN3 (BioGRID) [PMID 33961781]; RSPH6A (BioGRID) [PMID 33961781]; RXFP1 (BioGRID) [PMID 33961781]; S1PR1 (BioGRID) [PMID 33961781]; S1PR4 (BioGRID) [PMID 33961781]; SCAP (BioGRID) [PMID 33961781]; SCD5 (BioGRID) [PMID 33961781]; SDC2 (BioGRID) [PMID 33961781]; SEC62 (BioGRID) [PMID 33961781].
ATP2A3 interacts with SGPP1 (BioGRID) [PMID 33961781]; SLAMF1 (BioGRID) [PMID 33961781]; SLC16A11 (IntAct) [PMID 28666119]; SLC19A1 (BioGRID) [PMID 33961781]; SLC25A33 (BioGRID) [PMID 33961781]; SLC26A4 (BioGRID) [PMID 33961781]; SLC27A4 (BioGRID) [PMID 33961781]; SLC35E1 (BioGRID) [PMID 33961781]; SLC38A5 (BioGRID) [PMID 33961781]; SLC4A8 (IntAct/BioGRID) [PMID 28514442, 33961781]; SPG7 (BioGRID) [PMID 33961781]; SPINT2 (IntAct/BioGRID) [PMID 26186194, 28514442, 33961781]; SPPL2B (BioGRID) [PMID 33961781]; SRPRB (IntAct/BioGRID) [PMID 26186194, 28514442, 33961781]; SURF4 (BioGRID) [PMID 33961781]; SYT12 (IntAct/BioGRID) [PMID 28514442, 33961781]; TCF3 (BioGRID) [PMID 22354994]; TCIRG1 (BioGRID) [PMID 33961781]; TEX2 (BioGRID) [PMID 33961781]; TGFBR2 (IntAct) [PMID 32814053]; TGOLN2 (BioGRID) [PMID 35696571]; TIMMDC1 (BioGRID) [PMID 33961781]; TLCD1 (BioGRID) [PMID 33961781]; TLR3 (BioGRID) [PMID 33961781]; TLR8 (BioGRID) [PMID 33961781].
ATP2A3 interacts with TMCO1 (BioGRID) [PMID 33961781]; TMED1 (BioGRID) [PMID 33961781]; TMED4 (BioGRID) [PMID 33961781]; TMED5 (BioGRID) [PMID 33961781]; TMED6 (IntAct/BioGRID) [PMID 28514442, 33961781]; TMEM143 (BioGRID) [PMID 33961781]; TMEM161A (BioGRID) [PMID 33961781]; TMEM201 (BioGRID) [PMID 33961781]; TMEM70 (BioGRID) [PMID 33961781]; TMEM87A (BioGRID) [PMID 33961781]; TNFSF8 (BioGRID) [PMID 33961781]; TOP3B (BioGRID) [PMID 35748872]; TPST2 (BioGRID) [PMID 33961781]; TREML2 (IntAct/BioGRID) [PMID 26186194, 28514442, 33961781]; TRIM28 (BioGRID) [PMID 29955894]; TSPAN15 (BioGRID) [PMID 33961781]; TSPAN17 (IntAct/BioGRID) [PMID 26186194, 28514442, 33961781]; TTYH1 (BioGRID) [PMID 33961781]; TVP23C (BioGRID) [PMID 33961781]; UBXN8 (BioGRID) [PMID 33961781]; UHRF1 (BioGRID) [PMID 33961781]; UNC93B1 (BioGRID) [PMID 33961781]; UPK2 (BioGRID) [PMID 33961781]; UQCRH (BioGRID) [PMID 33961781]; VAPA (BioGRID) [PMID 33961781].
ATP2A3 interacts with VMP1 (BioGRID) [PMID 28890335]; VSIG1 (IntAct/BioGRID) [PMID 28514442, 33961781]; WRAP73 (IntAct/BioGRID) [PMID 17353931]; WWC1 (BioGRID) [PMID 33961781]; YME1L1 (BioGRID) [PMID 33961781]; ZFPL1 (BioGRID) [PMID 33961781].